Organism: Mus musculus
Source: Gene Ontology annotations
Aspect: biological process
Further genes annotated only to more specific terms: 680
Evidence codes: IBA biological aspect of ancestor; IDA direct assay; IEA electronic annotation; IGI genetic interaction; IMP mutant phenotype; ISA sequence alignment; ISO sequence orthology; ISS sequence or structural similarity; NAS non-traceable author statement; TAS traceable author statement

Genes annotated directly (126):
- Ptk2 (PTK2 protein tyrosine kinase 2): acts upstream of or within, TAS PMID:11784865 | involved in, ISO
- Foxe1 (forkhead box E1): acts upstream of or within, IMP PMID:15581879
- Itgb1 (integrin beta 1 (fibronectin receptor beta)): involved in, IBA | acts upstream of or within, IMP (results in movement of fibroblast) PMID:9553049
- Vegfa (vascular endothelial growth factor A): acts upstream of or within, IDA (occurs in embryo; results in movement of early embryonic cell (metazoa)) PMID:15601856; IGI with Flt1 (occurs in embryo; results in movement of early embryonic cell (metazoa)) PMID:15601856; IGI with Kdr (occurs in embryo; results in movement of early embryonic cell (metazoa)) PMID:15601856
- Lrp12 (low density lipoprotein-related protein 12): acts upstream of or within, IMP PMID:37330909
- Ccn2 (cellular communication network factor 2): acts upstream of or within, IDA PMID:10082563
- Pcdha9 (protocadherin alpha 9): acts upstream of or within, ISA PMID:29477871; ISO PMID:29477871
- Scrib: involved in, IMP PMID:18716323; IBA; IEA; ISO
- Prss37 (serine protease 37): acts upstream of or within, IMP (occurs in oviduct; results in movement of sperm) PMID:23553430
- Cd151 (CD151 antigen): acts upstream of or within, IMP PMID:15199151 | involved in, IBA
- Apc (APC, WNT signaling pathway regulator): acts upstream of or within, IMP (occurs in intestine epithelium) PMID:15198980 | involved in, IBA; ISO
- Pax3 (paired box 3): acts upstream of or within, IMP (occurs in future arm mesenchyme; results in movement of myoblast) PMID:15132998; IMP (occurs in forelimb) PMID:17974128
- Svep1 (sushi, von Willebrand factor type A, EGF and pentraxin domain containing 1): acts upstream of or within, ISO (occurs in lymphangioblast) PMID:28179432
- Lima1 (LIM domain and actin binding 1): involved in, IMP PMID:17875928
- Arhgap35 (Rho GTPase activating protein 35): involved in, IMP PMID:18502760
- Snai2 (snail family zinc finger 2): acts upstream of or within, IGI with Snai1 (occurs in palatal shelf epithelium; results in movement of peridermal cell) PMID:17376812
- Wnt5a (WNT family member 5A): acts upstream of or within, IMP (occurs in pancreas; results in movement of type B pancreatic cell) PMID:16246260; IGI with Gsk3b PMID:17986005; IGI with Gsk3a PMID:17986005
- Astn1 (astrotactin 1): acts upstream of or within, IMP PMID:11861479
- Arpc5 (actin related protein 2/3 complex, subunit 5): involved in, IBA; IEA; ISO
- Carmil1 (capping protein regulator and myosin 1 linker 1): involved in, ISS; IBA; IEA; ISO
- Tns3 (tensin 3): acts upstream of or within, IMP (occurs in small intestine epithelium; results in movement of gut endothelial cell) PMID:15733665
- Dock5 (dedicator of cytokinesis 5): involved in, IEA; IBA
- Reln (reelin): acts upstream of or within, IMP PMID:17694053
- Coro7 (coronin 7): acts upstream of or within, IMP (happens during wound healing) PMID:27143109 | involved in, IBA
- Cdh2 (cadherin 2): acts upstream of or within, IDA PMID:14561752 | involved in, IBA
- Hbegf (heparin-binding EGF-like growth factor): involved in, IMP PMID:15923649
- Fbxl19 (F-box and leucine-rich repeat protein 19): acts upstream of or within, ISO
- Spef1 (sperm flagellar 1): involved in, ISS
- Cd24a (CD24a antigen): involved in, IMP PMID:16390867
- Dreh (down-regulated in hepatocellular carcinoma): acts upstream of or within negative effect, IMP PMID:23239537
- Bcar1 (breast cancer anti-estrogen resistance 1): acts upstream of or within, IDA PMID:15728191 | involved in, ISS; IBA; ISO; IEA
- Clasp1 (CLIP associating protein 1): involved in, IGI with Prickle1 PMID:27378169
- Cd2ap (CD2-associated protein): acts upstream of or within, IMP PMID:24218450 | involved in, IBA; ISO; IEA
- Prop1 (paired like homeodomain factor 1): acts upstream of or within, IGI with Hes1 (occurs in future neurohypophysis) PMID:18996108
- Lrp1 (low density lipoprotein receptor-related protein 1): acts upstream of or within, IMP PMID:32546759
- Gab2 (growth factor receptor bound protein 2-associated protein 2): acts upstream of or within, IDA PMID:11895767
- Asap3 (ArfGAP with SH3 domain, ankyrin repeat and PH domain 3): involved in, IEA; ISS; IBA; ISO
- Vav2 (vav guanine nucleotide exchange factor 2): acts upstream of or within, IGI with Vav3 PMID:15728722 | involved in, IBA
- Gsk3a (glycogen synthase kinase 3 alpha): acts upstream of or within, IGI with Wnt5a PMID:17986005
- Pdgfra (platelet derived growth factor receptor, alpha polypeptide): involved in, IMP PMID:20110689; IBA
- Coro1a (coronin, actin binding protein 1A): acts upstream of or within, IMP (results in movement of thymocyte) PMID:18836449 | involved in, IBA
- Kdr (kinase insert domain protein receptor): acts upstream of or within, IGI with Vegfa (occurs in embryo; results in movement of early embryonic cell (metazoa)) PMID:15601856 | involved in, IBA
- Slc39a13 (solute carrier family 39 (metal ion transporter), member 13): acts upstream of or within, IMP PMID:39765234
- Fat1 (FAT atypical cadherin 1): involved in, IMP PMID:17500054
- Hes1 (hes family bHLH transcription factor 1): acts upstream of or within, IGI with Prop1 (occurs in future neurohypophysis) PMID:18996108
- Trem3 (triggering receptor expressed on myeloid cells 3): acts upstream of or within, IGI with Trem1 PMID:23241959
- Mcu (mitochondrial calcium uniporter): acts upstream of or within, IMP (occurs in endothelial cell) PMID:27184846
- Src (src proto-oncogene, non-receptor tyrosine kinase): acts upstream of or within, IMP (occurs in renal proximal tubule) PMID:15292044; IMP (occurs in collecting duct) PMID:15292044
- Itga7 (integrin alpha 7): acts upstream of or within, IMP PMID:9004048
- Pbxip1: acts upstream of or within, IMP (occurs in chondrocyte) PMID:30659184
- Lamb1 (laminin B1): acts upstream of or within, IMP PMID:9004048 | involved in, IBA
- Pxn (paxillin): acts upstream of or within, IMP PMID:11784865 | involved in, ISO
- Cthrc1 (collagen triple helix repeat containing 1): acts upstream of or within, ISO | involved in, ISO
- Pafah1b1 (platelet-activating factor acetylhydrolase, isoform 1b, subunit 1): acts upstream of or within, IMP PMID:12629176
- Pvr (poliovirus receptor): acts upstream of or within, IDA PMID:12740392
- Itga4 (integrin alpha 4): acts upstream of or within, IMP PMID:12021259; IMP (occurs in cardiovascular system; results in movement of vascular associated smooth muscle cell) PMID:16529735; IMP (occurs in cardiovascular system; results in movement of pericyte) PMID:16529735
- Jam3 (junction adhesion molecule 3): acts upstream of or within, IDA PMID:17099249 | involved in, IBA
- Nck1 (non-catalytic region of tyrosine kinase adaptor protein 1): acts upstream of or within, IMP PMID:12637565 | involved in, IBA
- St14 (suppression of tumorigenicity 14 (colon carcinoma)): acts upstream of or within, TAS PMID:11567025
- Nup62 (nucleoporin 62): involved in, NAS PMID:11031258
- Kcnq1ot1 (KCNQ1 overlapping transcript 1): involved in, IMP (occurs in osteoblast) PMID:32060985
- Ephb3 (Eph receptor B3): involved in, IMP PMID:12408869; IEA; ISO
- Snai1 (snail family zinc finger 1): acts upstream of or within, IGI with Snai2 (occurs in palatal shelf epithelium; results in movement of peridermal cell) PMID:17376812
- Nck2 (non-catalytic region of tyrosine kinase adaptor protein 2): acts upstream of or within, IMP PMID:12637565 | involved in, IBA
- Cln3 (CLN3 lysosomal/endosomal transmembrane protein, battenin): acts upstream of or within, IMP (results in movement of brain microvascular endothelial cell) PMID:24792215
- Syde2 (synapse defective 1, Rho GTPase, homolog 2 (C. elegans)): acts upstream of or within, ISO PMID:27917469
- Pdpn (podoplanin): involved in, IMP PMID:10574709; IBA
- Fut8 (fucosyltransferase 8): acts upstream of or within, IMP (results in movement of early embryonic cell (metazoa)) PMID:17043354; IMP (results in movement of fibroblast) PMID:17043354
- Dock1 (dedicator of cytokinesis 1): acts upstream of or within, IDA PMID:15728191 | involved in, IBA
- Gsk3b (glycogen synthase kinase 3 beta): acts upstream of or within, IGI with Wnt5a PMID:17986005
- Nodal (nodal growth differentiation factor): acts upstream of or within, IMP (occurs in epiblast) PMID:15302604
- Ndel1 (nudE neurodevelopment protein 1 like 1): acts upstream of or within, IMP PMID:18331715 | involved in, IBA
- Cd248 (CD248 antigen, endosialin): acts upstream of or within, IMP (results in movement of fibroblast) PMID:20432232 | involved in, IBA
- Mrgprx2 (MAS-related GPR, member X2): involved in, ISS
- Sh3kbp1 (SH3-domain kinase binding protein 1): involved in, IBA; ISO
- Gdf6 (growth differentiation factor 6): acts upstream of or within positive effect, IMP (part of metanephros development; part of metanephric tubule development; results in movement of kidney inner medulla collecting duct epithelial cell) PMID:32737436
- Podxl (podocalyxin-like): involved in, IMP PMID:20395446; IEA; IBA
- Vav3 (vav guanine nucleotide exchange factor 3): acts upstream of or within, IGI with Vav2 PMID:15728722 | involved in, IBA
- Akt1 (Akt serine/threonine kinase 1): acts upstream of or within, ISO
- Pak1 (p21 (RAC1) activated kinase 1): acts upstream of or within, ISO PMID:27917469 | involved in, IBA
- Atn1 (atrophin 1): involved in, IDA PMID:19131340
- Tmem18 (transmembrane protein 18): involved in, ISS; ISO; IEA
- Macf1 (microtubule-actin crosslinking factor 1): acts upstream of or within, IMP (occurs in endodermal cell) PMID:14636561
- Wwc1 (WW, C2 and coiled-coil domain containing 1): involved in, ISS; IBA; ISO; IEA
- Srgap1 (SLIT-ROBO Rho GTPase activating protein 1): acts upstream of or within, IDA PMID:11672528
- Ankrd11 (ankyrin repeat domain 11): acts upstream of or within, IMP (occurs in neural stem cell) PMID:38616269
- Flt1 (FMS-like tyrosine kinase 1): acts upstream of or within, IGI with Vegfa (occurs in embryo; results in movement of early embryonic cell (metazoa)) PMID:15601856 | involved in, IMP PMID:9689083; IBA; ISO
- Fmnl3 (formin-like 3): involved in, IBA; IEA; ISO
- Itgb5 (integrin beta 5): involved in, IBA; ISO
- Specc1l (sperm antigen with calponin homology and coiled-coil domains 1-like): acts upstream of or within, IMP PMID:21703590
- Pten (phosphatase and tensin homolog): acts upstream of or within, IMP PMID:12091320
- Syde1 (synapse defective 1, Rho GTPase, homolog 1 (C. elegans)): acts upstream of or within, ISO PMID:27917469 | involved in, IBA
- Abi2 (abl interactor 2): acts upstream of or within, IMP (occurs in cerebral cortex; results in movement of CNS neuron (sensu Vertebrata)) PMID:15572692; IMP (occurs in lens fiber; results in movement of crystallin accumulating cell) PMID:15572692
- Mmp14 (matrix metallopeptidase 14 (membrane-inserted)): acts upstream of or within, IMP PMID:15572153
- Rhoa (ras homolog family member A): involved in, ISS; IBA; IEA; ISO
- Pdilt (protein disulfide isomerase-like, testis expressed): acts upstream of or within, IMP (occurs in oviduct; results in movement of sperm) PMID:22357757
- Adam9 (ADAM metallopeptidase domain 9): involved in, IDA PMID:10825303
- Arl15 (ADP-ribosylation factor-like 15): acts upstream of or within, IMP (occurs in embryonic fibroblast) PMID:37773757
- Phldb2 (pleckstrin homology like domain, family B, member 2): involved in, IGI with Prickle1 PMID:27378169
- Clasp2 (CLIP associating protein 2): acts upstream of or within, IMP (results in movement of fibroblast) PMID:17113391 | involved in, IGI with Prickle1 PMID:27378169
- Errfi1 (ERBB receptor feedback inhibitor 1): acts upstream of or within, IDA PMID:16247031; IMP PMID:16247031
- Shroom2 (shroom family member 2): involved in, IMP PMID:16684770
- Usp33 (ubiquitin specific peptidase 33): involved in, IMP PMID:19706539
- Mir875 (microRNA 875): involved in, IDA (occurs in dental pulp) PMID:32188878
- Hhipl1 (hedgehog interacting protein-like 1): acts upstream of or within, IMP (occurs in aortic smooth muscle cell) PMID:31163988
- S1pr1 (sphingosine-1-phosphate receptor 1): involved in, IMP PMID:19204730
- Enpep (glutamyl aminopeptidase): acts upstream of or within, ISO PMID:14998491 | involved in, ISS
- Dchs1 (dachsous cadherin related 1): acts upstream of or within, IMP (occurs in mitral valve leaflet) PMID:26258302 | involved in, IMP (part of mitral valve morphogenesis; part of pattern specification process; part of anatomical structure morphogenesis; occurs in mitral valve leaflet) PMID:26258302; IBA; IEA
- Nrp1 (neuropilin 1): acts upstream of or within, IMP (occurs in cardiovascular system; results in movement of endothelial tip cell) PMID:15376331; IMP (occurs in hindbrain; results in movement of endothelial tip cell) PMID:15376331
- Tmigd1 (transmembrane and immunoglobulin domain containing 1): acts upstream of or within, IDA PMID:26342724 | involved in, IEA
- Mcur1 (mitochondrial calcium uniporter regulator 1): acts upstream of or within, IMP (occurs in endothelial cell) PMID:27184846
- Fscn1 (fascin actin-bundling protein 1): involved in, IMP PMID:20393565; IBA; IEA; ISO
- Rab1a (RAB1A, member RAS oncogene family): involved in, IMP PMID:20639577; IEA; ISO
- Prickle1: involved in, IGI with Clasp2 PMID:1923957; IMP PMID:26883626; IGI with Clasp1 PMID:27378169; IGI with Phldb2 PMID:27378169; 2 more
- Mrgprx1 (MAS-related GPR, member X1): involved in, ISS
- Epha3 (Eph receptor A3): involved in, IMP PMID:17046737
- Coro1b (coronin, actin binding protein 1B): involved in, IBA; IEA; ISO
- Trem1 (triggering receptor expressed on myeloid cells 1): acts upstream of or within, IGI with Trem3 (results in movement of neutrophil) PMID:23241959
- Hoxa5 (homeobox A5): acts upstream of or within, IMP (occurs in lung alveolus; results in movement of myofibroblast cell) PMID:17003488
- Fndc3b (fibronectin type III domain containing 3B): acts upstream of or within, IMP (results in movement of fibroblast) PMID:19138685
- Mllt11 (myeloid/lymphoid or mixed-lineage leukemia; translocated to, 11): acts upstream of or within, IMP (occurs in amacrine cell) PMID:36131367
- Nrg1 (neuregulin 1): acts upstream of or within, IGI with Erbb4 (results in movement of neuron) PMID:9247262
- Cdk5 (cyclin dependent kinase 5): acts upstream of or within, IDA PMID:12496365; IMP PMID:17694053; IMP PMID:18032654
- Rac1 (Rac family small GTPase 1): acts upstream of or within, IDA PMID:15728191 | involved in, IEA; ISO
- Kit (Kit proto-oncogene receptor tyrosine kinase): involved in, IBA; IEA
- Gpc6 (glypican 6): involved in, ISS; IBA; IEA; ISO

Genes annotated directly: involved in, ISS; IEA; ISO (30):
Adgrg1 Avl9 Brat1 Ccdc88a Cd63 Cul3 Epha2 Erbb4 Foxc1 Golph3 Igfbp6 Kctd13 Misp Nanos1 Nars1 Nfatc2 Ociad2 Or51e2 Peak1 Phb2 Ppp1r9b Ptprf Rab40c Rhbdf1 Sack1d
Six2 Spdl1 Tgfb2 Tnfaip1 Usp45

Genes annotated directly: involved in, ISO (30):
- Ang (angiogenin, ribonuclease, RNase A family, 5)
- Ang2 (angiogenin, ribonuclease A family, member 2)
- Ang3 (angiogenin, ribonuclease A family, member 3)
- Ang4 (angiogenin, ribonuclease A family, member 4)
- Ang5 (angiogenin, ribonuclease A family, member 5)
- Ang6 (angiogenin, ribonuclease A family, member 6)
- Arc (activity regulated cytoskeletal-associated protein)
- Cd44 (CD44 antigen)
- Cd47 (CD47 antigen (Rh-related antigen, integrin-associated signal transducer))
- Cdc42bpa (CDC42 binding protein kinase alpha)
- Cul5 (cullin 5)
- Efna1 (ephrin A1)
- Eng (endoglin)
- Lcp1 (lymphocyte cytosolic protein 1)
- Limd1 (LIM domains containing 1)
- Lurap1 (leucine rich adaptor protein 1)
- Mrgprb1 (MAS-related GPR, member B1)
- Mrgprb2 (MAS-related GPR, member B2)
- Plcg1 (phospholipase C, gamma 1)
- Prkcz (protein kinase C, zeta)
- Prpf40a (pre-mRNA processing factor 40A)
- Ptprk (protein tyrosine phosphatase receptor type K)
- Rasgef1a (RasGEF domain family, member 1A)
- Sbp (spermine binding protein)
- Sbpl (spermine binding protein-like)
- Sirpa (signal-regulatory protein alpha)
- Sstr4 (somatostatin receptor 4)
- Strip2 (striatin interacting protein 2)
- Thbs1 (thrombospondin 1)
- Zranb1 (zinc finger, RAN-binding domain containing 1)

Genes annotated directly: involved in, ISS; ISO (8):
Fgfr4, L1cam, Lamc1, Mas1, Myo18a, Sh3bp1, Spata13, Tiam1

Genes annotated directly: involved in, IBA (88):
Usp9x, Ctnna2, Cdh12, Axl, Cdh17, Efs, Cdh9, Ctnna3, Cdh20, Pik3c2g, Wwc2, Cdh3, Cdh1, Cdh19, Pik3ca, Cttn, Cdh6, Fmnl2, Hcls1, Tgfbr3, Cdh5, Flt3, Gpc3, Cdh26, Cdh24,
Vinac1, Cass4, Rhod, Gpc2, Cdh4, Gpc4, Mertk, Nde1, Vav1, Tgfbr3l, Cdh11, Ctnna1, Cdhr18, Cdh23, Dock2, Cdh22, Rnh1, Tyro3, Fscn2, Ntn4, Itgb4, Fscn3, Clec14a, Pak2, Gpc5,
Nedd9, Cdh8, Pik3cg, Crkl, Mst1r, Gpc1, Arpc5l, Megf9, Csf1r, Lrrc78, Nckap1, Pik3cd, Carmil2, Cdh18, Cdh15, Rhof, Pak3, Pik3cb, Usp9y, Fmnl1, Mnmip1, Itgb8, Nckap1l, Rhoc, Cdh7,
Flt4, Itgbl1, Itgb3, Apc2, Lamb3, Pik3c2b, Crk, Cdh13, Pik3c2a, Carmil3, Cdh10, Itgb6, Lamb2

Genes annotated directly: involved in, IEA; ISO (22):
- Adamts12 (ADAM metallopeptidase with thrombospondin type 1 motif 12)
- Arf4 (ARF GTPase 4)
- Bambi (BMP and activin membrane-bound inhibitor)
- Cep85 (centrosomal protein 85)
- Col5a1 (collagen, type V, alpha 1)
- Cxcl17 (C-X-C motif chemokine ligand 17)
- Depdc1b (DEP domain containing 1B)
- Emilin1 (elastin microfibril interfacer 1)
- Fmn2 (formin 2)
- Il12a (interleukin 12a)
- Il12b (interleukin 12b)
- Iqgap1 (IQ motif containing GTPase activating protein 1)
- Jup (junction plakoglobin)
- Knstrn (kinetochore-localized astrin/SPAG5 binding)
- Lama5 (laminin, alpha 5)
- Mapre1 (microtubule-associated protein, RP/EB family, member 1)
- Mmp9 (matrix metallopeptidase 9)
- Nox1 (NADPH oxidase 1)
- Prag1 (PEAK1 related kinase activating pseudokinase 1)
- Ptk6 (PTK6 protein tyrosine kinase 6)
- Ptk7 (PTK7 protein tyrosine kinase 7)
- Vtn (vitronectin)

Genes annotated directly: involved in, ISO; IEA (9):
Bdkrb1 Cdc42bpb Cxcr4 Gfra1 Itgav Mdk Mmp2 Prkci Sorl1

Genes annotated directly: involved in, IEA (12):
- Ccl17 (C-C motif chemokine ligand 17)
- Ccl19 (C-C motif chemokine ligand 19)
- Ccl20 (C-C motif chemokine ligand 20)
- Cx3cl1 (C-X3-C motif chemokine ligand 1)
- Ephb1 (Eph receptor B1)
- Gas6 (growth arrest specific 6)
- Itga10 (integrin, alpha 10)
- Itgb1bp1 (integrin beta 1 binding protein 1)
- Palld (palladin, cytoskeletal associated protein)
- Pdgfrb (platelet derived growth factor receptor, beta polypeptide)
- Pdpk1 (3-phosphoinositide dependent protein kinase 1)
- Pecam1

GO term: cell migration
The controlled self-propelled movement of a cell from one site to a destination guided by molecular cues.
Identifier: GO:0016477
Parent terms: is a cell motility
Child terms with annotated genes: ameboidal-type cell migration (131); neuron migration (173); hepatocyte cell migration (1); substrate-dependent cell migration (26); glial cell migration (53); primordial germ cell migration (9); muscle cell migration (31); cell migration in hindbrain (23); hypothalamus cell migration (9); forebrain cell migration (77); cell migration involved in vasculogenesis (4); angioblast cell migration (1); hematopoietic stem cell migration (9); cell migration involved in kidney development (2); endothelial cell migration (81); wound healing, spreading of cells (32); leukocyte migration (252); cell chemotaxis (221); cell migration involved in heart development (17); neuroblast migration (6); lymphoid lineage cell migration (2); sperm migration through the uterotubal junction (1); skeletal muscle satellite cell migration (2); anterior visceral endoderm cell migration (1); pericyte cell migration (1)
